BL551 (SMC2)
Homo sapiens, Harmonizome dataset NURSA Protein Complexes

Set type: protein complex
Association: protein-protein complex associations by identification of protein in complex recovered using IP-MS
Measurement: protein complex by immuno-precipitation followed by mass spectrometry

Genes (67):
ACTB, ACTC1, ACTL6A, ALDOA, CCT3, CCT6A, CNOT3, COPZ1, DDX17, DDX3X, DDX5, DIDO1, DSG1, EEF1A1, EEF2, EIF4A1, EIF4A3, ENO1, FLII, GAPDH, GARS1, GTF3C2, GTF3C3, GTF3C4, HNRNPA1,
HNRNPD, HSP90AA1, HSP90AB1, HSP90B1, HSPA1B, HSPA5, HSPA8, HSPB1, HSPD1, INF2, LDHA, LMNA, LRRFIP1, MATR3, NCAPD2, NCAPG, NCAPH, PARP1, PCBP1, PCBP2, PGK1, RACGAP1, RBM39, RFC3, RFC4,
RPLP0, RPS4Y1, RXRB, SEPTIN2, SFPQ, SMC2, SMC4, STAT6, TKT, TPI1, TUBA1B, TUBB, U2AF1, UBE4A, VIM, YWHAB, ZNRD2
